Organism: Homo sapiens
Source: Enrichr library Elsevier Pathway Collection
Set type: genes taking part in a curated pathway
Resource: http://www.transgene.ru/disease-pathways/

Genes (60):
PLAT, MAP2K1, CTNND1, EDN1, SRC, NFKBIA, PTGS2, CREBBP, PLCB1, GFPT1, PLAU, PLCB3, AGTR1, FN1, GPI, VEGFA, FOS, MYC, HMOX1, PLCG1, MYL9, PGM3, EDNRA, CMA1, OGT,
PTK2, SERPINE1, PDPK1, CTSG, GNPNAT1, RAF1, AKT1, STAT3, KRAS, JAK2, AGT, SP1, FLT4, JAK1, PRKCB, NOS2, GNAQ, MAPK3, GSK3B, MAPK1, NOS3, JUN, ECE1, UAP1, AGER,
ITPR1, SLC2A1, KDR, RASGRF1, TGFB1, GNA11, MYLK, MAP2K2, FLT1, CTNNB1

Set: Proliferative Diabetic Retinopathy
